Compound: Wogonin
Species: Homo sapiens
Database: DSigDB
Evidence: PubChem bioassay activity

Targets (2):
- GMNN (geminin DNA replication inhibitor): Potency 16.3601 uM
- SENP8 (SUMO peptidase family member, NEDD8 specific)
